# negative regulation of mononuclear cell proliferation (GO:0032945)

Organism: Mus musculus
Source: miEAA, GO Annotations indirect mature

microRNAs (7):
- mmu-miR-344d-3p
- mmu-miR-344e-3p
- mmu-miR-410-3p
- mmu-miR-466b-3p
- mmu-miR-466c-3p
- mmu-miR-466p-3p
- mmu-miR-5098
